Organism: Homo sapiens
Source: DisGeNET, all sources
Class: Finding

Score 0.1 to 0.3 (39):
ACAN, BMPR1B, CHRNA1, CHRND, CHRNG, SLC26A2, FBN1, GNAO1, GNAS, GPX4, KCNA1, LRP4, SMAD4, NEUROD2, PCYT1A, RMRP, SCN2A, CDKL5, STXBP1, TRPS1, OFD1, CASK, HESX1, PIGQ, NOG,
FIG4, PNKP, TCTN3, ABCA12, RLIM, PIGP, TRPV4, IRF2BPL, PORCN, TBL1XR1, SLC25A22, TRIM8, SIK1, ARX

Disease: Hypoplastic finger
UMLS: C1844548
